GO term: I-SMAD binding
Species: Danio rerio
Database: Gene Ontology annotations
Description: Binding to an inhibitory SMAD signaling protein.
Identifier: GO:0070411
Parent terms: is a SMAD binding
Aspect: molecular function
Evidence codes: IBA biological aspect of ancestor

Genes annotated directly: enables, IBA (9):
axin1, axin2, smad1, smad10a, smad2, smad4a, smad5, smad6a, smad9
